GO term: positive regulation of lipid biosynthetic process
Species: Canis lupus familiaris
Database: Gene Ontology annotations
Description: Any process that activates or increases the frequency, rate or extent of the chemical reactions and pathways resulting in the formation of lipids.
Identifier: GO:0046889
Synonyms: positive regulation of lipid anabolism; positive regulation of lipid biosynthesis; positive regulation of lipid formation; positive regulation of lipid synthesis; positive regulation of lipogenesis; up regulation of lipid biosynthetic process
Parent terms: is a positive regulation of biosynthetic process; is a positive regulation of lipid metabolic process; is a regulation of lipid biosynthetic process
Regulates: positively regulates lipid biosynthetic process
Child terms with annotated genes: positive regulation of triglyceride biosynthetic process (3); positive regulation of steroid biosynthetic process (14); positive regulation of fatty acid biosynthetic process (12); positive regulation of phospholipid biosynthetic process (4); positive regulation of sphingolipid biosynthetic process (5)
Aspect: biological process
Evidence codes: IEA electronic annotation

Genes annotated directly: involved in, IEA (7):
- ABHD6 (abhydrolase domain containing 6, acylglycerol lipase)
- APOE (apolipoprotein E)
- FAM120A (family with sequence similarity 120 member A)
- MLXIPL (MLX interacting protein like)
- MTOR (mechanistic target of rapamycin kinase)
- PCK1 (phosphoenolpyruvate carboxykinase 1)
- SIRT4 (sirtuin 4)

Further genes annotated to more specific terms (37):
- ABCD1 (ATP binding cassette subfamily D member 1)
- ABCD2 (ATP binding cassette subfamily D member 2)
- ABCG4 (ATP binding cassette subfamily G member 4)
- APOA4 (apolipoprotein A4)
- APOA5 (apolipoprotein A5)
- APOC2 (apolipoprotein C2)
- CGA (glycoprotein hormones, alpha polypeptide)
- CNEP1R1 (CTD nuclear envelope phosphatase 1 regulatory subunit 1)
- CTDNEP1 (CTD nuclear envelope phosphatase 1)
- ELOVL5 (ELOVL fatty acid elongase 5)
- ENPP7 (ectonucleotide pyrophosphatase/phosphodiesterase 7)
- FGF1 (fibroblast growth factor 1)
- GNAI1 (G protein subunit alpha i1)
- HTR2B (5-hydroxytryptamine receptor 2B)
- HTR2C (5-hydroxytryptamine receptor 2C)
- IFNG (interferon gamma)
- IL1B (interleukin 1 beta)
- MAPK1 (mitogen-activated protein kinase 1)
- MBTPS2 (membrane bound transcription factor peptidase, site 2)
- MID1IP1 (MID1 interacting protein 1)
- NR1D1 (nuclear receptor subfamily 1 group D member 1)
- NR1H4 (nuclear receptor subfamily 1 group H member 4)
- PAQR3 (progestin and adipoQ receptor family member 3)
- PLA2G3 (phospholipase A2 group III)
- PLA2G6 (phospholipase A2 group VI)
- PLAA (phospholipase A2 activating protein)
- PLCH2 (phospholipase C eta 2)
- PLIN5 (perilipin 5)
- PRKACA (protein kinase cAMP-activated catalytic subunit alpha)
- PRKCD (protein kinase C delta)
- SCAP (SREBF chaperone)
- SIRT3 (sirtuin 3)
- SLC45A3 (solute carrier family 45 member 3)
- SPHK2 (sphingosine kinase 2)
- STAR (steroidogenic acute regulatory protein)
- STARD4 (StAR related lipid transfer domain containing 4)
- TNF (tumor necrosis factor)
